# UUGUGUG

Organism: Gallus gallus
Source: miEAA, miRBase Seed family mature

microRNAs (1):
gga-miR-7469-3p
